# nucleoplasm

Organism: Danio rerio
Source: Gene Ontology annotations
Aspect: cellular component
Evidence codes: IBA biological aspect of ancestor; IDA direct assay; IEA electronic annotation; ISS sequence or structural similarity; TAS traceable author statement

That part of the nuclear content other than the chromosomes or the nucleolus.

Genes annotated directly (4):
- kctd15b (potassium channel tetramerization domain containing 15b): located in, TAS
- maea (macrophage erythroblast attacher, E3 ubiquitin ligase): located in, ISS
- sart3 (spliceosome associated factor 3, U4/U6 recycling protein): is active in, IBA | located in, ISS; IEA
- smn1 (survival of motor neuron 1, telomeric): located in, ISS

Genes annotated directly: is active in, IBA (111):
akip1, alkbh3, ankrd12, arglu1a, arglu1b, arid1aa, arid1ab, arid1b, bcl6ab, ccdc106b, cep162, dtx3, dtx3la, dtx4b, efcab6, emsy, esrp1, esrp2, fanci, gpatch11, grapb, grsf1, hexim1, hnrnph3, hoxa4a,
hoxb4a, hoxc4a, hoxd4a, inip, itgb3bp, lin9, macrod1, macrod2, maml1, maml2, maml3, mbnl2, mbnl3, mdm4, mindy1, mindy2, mllt11, mta1, mta2, myct1a, myct1b, mynn, myo16, nasp, ncoa5,
noc2l, npm2a, nufip2, ogfod2, pias2, pias4a, pias4b, pir, pla2g4c, pphln1, ppm1g, ppp4r3a, rad23b, rbm12bb, rbm48, rnps1, rps6ka2, rps6ka3a, rps6ka3b, rps6ka4, rps6ka5, rps6kal, rps6kb1a, saal1, si:busm1-163l24.3,
si:ch211-155e24.3, si:ch73-299h12.6, si:ch73-43g23.1, si:ch73-55i23.1, si:dkey-182i3.10, si:dkey-23k10.3, si:dkey-3h3.3, si:dkey-6f10.5, si:dkeyp-13d11.1, si:dkeyp-2e4.2, sla1b, smug1, spina, srek1, sugp1, tasor2, tasorb, thap11, trim33l, trim45, trmt10a, trmt10b, trmt10c, wu:fd12e08, zbtb16a,
zbtb24, zbtb2b, zbtb34, zbtb39, zc3h4, zc3h6, zgc:152774, zmiz2, znf1007, znf740a, znfl2a

Genes annotated directly: located in, IEA (136):
- 42sp43 (P43 5S RNA-binding protein)
- ak6 (adenylate kinase 6)
- alkbh2 (alkB homolog 2, alpha-ketoglutarate dependent dioxygenase)
- aptx (aprataxin)
- aqr (aquarius intron-binding spliceosomal factor)
- atad2 (ATPase family AAA domain containing 2)
- atad2b (ATPase family AAA domain containing 2B)
- bcl11ab (BCL11 transcription factor A b)
- bcl11ba (BCL11 transcription factor B a)
- bcl11bb (BCL11 transcription factor B b)
- bms1 (BMS1 ribosome biogenesis factor)
- bop1 (BOP1 ribosomal biogenesis factor)
- brms1la (BRMS1 like transcriptional repressor a)
- brms1lb (BRMS1 like transcriptional repressor b)
- camkk1a (calcium/calmodulin dependent protein kinase kinase 1a)
- camkk2 (calcium/calmodulin dependent protein kinase kinase 2)
- cbll1 (Cbl proto-oncogene like 1)
- ccnl1b (cyclin L1b)
- cdk11b (cyclin dependent kinase 11B)
- cirbpb (cold inducible RNA binding protein b)
- cpsf1 (cleavage and polyadenylation specific factor 1)
- crsp7 (cofactor required for Sp1 transcriptional activation, subunit 7)
- daxx (death domain associated protein)
- ddx21 (DExD-box helicase 21)
- ddx55 (DEAD-box helicase 55)
- dhx9 (DExH-box helicase 9)
- dimt1l (DIM1 dimethyladenosine transferase 1-like (S. cerevisiae))
- dis3 (DIS3 exosome endoribonuclease and 3'-5' exoribonuclease)
- eny2 (ENY2 transcription and export complex 2 subunit)
- exosc10 (exosome component 10)
- exosc9 (exosome component 9)
- fen1 (flap structure-specific endonuclease 1)
- gemin6 (gem nuclear organelle associated protein 6)
- hipk1a (homeodomain interacting protein kinase 1a)
- hipk1b (homeodomain interacting protein kinase 1b)
- hipk2 (homeodomain interacting protein kinase 2)
- hipk3a (homeodomain interacting protein kinase 3a)
- hipk3b (homeodomain interacting protein kinase 3b)
- hnrnpk (heterogeneous nuclear ribonucleoprotein K)
- hnrpkl (heterogeneous nuclear ribonucleoprotein K, like)
- krt8 (keratin 8)
- larp7 (La ribonucleoprotein 7, transcriptional regulator)
- lef1 (lymphoid enhancer binding factor 1)
- mau2 (MAU2 sister chromatid cohesion factor)
- mbd1b (methyl-CpG binding domain protein 1b)
- mbd3b (methyl-CpG binding domain protein 3b)
- mcm3ap (minichromosome maintenance complex component 3 associated protein)
- mdm2 (MDM2 proto-oncogene)
- mdn1 (midasin AAA ATPase 1)
- med21 (mediator complex subunit 21)
- med7 (mediator complex subunit 7)
- med9 (mediator complex subunit 9)
- mideasa (mitotic deacetylase associated SANT domain protein a)
- mideasb (mitotic deacetylase associated SANT domain protein b)
- morc3a (MORC family CW-type zinc finger 3a)
- msl1b (MSL complex subunit 1b)
- napepld (N-acyl phosphatidylethanolamine phospholipase D)
- nop53 (NOP53 ribosome biogenesis factor)
- nsd1a (nuclear receptor binding SET domain protein 1a)
- nsd1b (nuclear receptor binding SET domain protein 1b)
- nup98 (nucleoporin 98 and 96 precursor)
- nxf1a (nuclear RNA export factor 1a)
- nxf1b (nuclear RNA export factor 1b)
- ogg1 (8-oxoguanine DNA glycosylase)
- parp2 (poly (ADP-ribose) polymerase 2)
- pdik1l (PDLIM1 interacting kinase 1 like)
- phf13 (PHD finger protein 13)
- phf20a (PHD finger protein 20, a)
- phf20b (PHD finger protein 20, b)
- phf20l1 (PHD finger protein 20 like 1)
- polr2a (RNA polymerase II subunit A)
- polr2k (RNA polymerase II, I and III subunit K)
- polr3a (polymerase (RNA) III (DNA directed) polypeptide A)
- ppp1cc (protein phosphatase 1, catalytic subunit, gamma isozyme)
- ppp1r13ba (protein phosphatase 1, regulatory subunit 13Ba)
- ppp1r13bb (protein phosphatase 1, regulatory subunit 13Bb)
- ppp2r5ca (protein phosphatase 2, regulatory subunit B', gamma a)
- prdm10 (PR domain containing 10)
- prdm8b (PR domain containing 8b)
- prmt1 (protein arginine methyltransferase 1)
- prpf6 (PRP6 pre-mRNA processing factor 6 homolog (S. cerevisiae))
- pum3 (pumilio RNA-binding family member 3)
- pym1 (PYM homolog 1, exon junction complex associated factor)
- rbm11 (RNA binding motif protein 11)
- rbm15 (RNA binding motif protein 15)
- rbm17 (RNA binding motif protein 17)
- rbm19 (RNA binding motif protein 19)
- rbm26 (RNA binding motif protein 26)
- rbm27 (RNA binding motif protein 27)
- rbm7 (RNA binding motif protein 7)
- rbmx2 (RNA binding motif protein X-linked 2)
- recql5 (RecQ helicase-like 5)
- rerea (arginine-glutamic acid dipeptide (RE) repeats a)
- rereb (arginine-glutamic acid dipeptide (RE) repeats b)
- riox1 (ribosomal oxygenase 1)
- rprd1b (regulation of nuclear pre-mRNA domain containing 1B)
- rragcb (Ras-related GTP binding Cb)
- rragd (ras-related GTP binding D)
- sall1a (spalt-like transcription factor 1a)
- sall1b (spalt-like transcription factor 1b)
- sall3a (spalt-like transcription factor 3a)
- sall3b (spalt-like transcription factor 3b)
- sbds (SBDS ribosome maturation factor)
- scnm1 (sodium channel modifier 1)
- sf1 (splicing factor 1)
- si:ch211-40k21.9 (si:ch211-40k21.9)
- si:ch73-382f3.1 (si:ch73-382f3.1)
- slc30a8 (solute carrier family 30 member 8)
- srsf10a (serine and arginine rich splicing factor 10a)
- suds3 (SDS3 homolog, SIN3A corepressor complex component)
- suv39h1a (SUV39H1 histone lysine methyltransferase a)
- suv39h1b (SUV39H1 histone lysine methyltransferase b)
- syncripl (synaptotagmin binding, cytoplasmic RNA interacting protein, like)
- tbl1xr1a (TBL1X/Y related 1a)
- tbl1xr1b (TBL1X/Y related 1b)
- tdg.2 (thymine DNA glycosylase, tandem duplicate 2)
- tex10 (testis expressed 10)
- thap1 (THAP domain containing, apoptosis associated protein 1)
- thoc1 (THO complex 1)
- tlk2 (tousled-like kinase 2)
- top2a (DNA topoisomerase II alpha)
- top2b (DNA topoisomerase II beta)
- top3a (DNA topoisomerase III alpha)
- tp53bp2b (tumor protein p53 binding protein, 2b)
- wdhd1 (WD repeat and HMG-box DNA binding protein 1)
- wdr18 (WD repeat domain 18)
- wt1b (WT1 transcription factor b)
- wtap (WT1 associated protein)
- zfp91 (ZFP91 zinc finger protein, atypical E3 ubiquitin ligase)
- zgc:110269 (zgc:110269)
- zgc:113364 (zgc:113364)
- zgc:158320 (zgc:158320)
- zgc:162962 (zgc:162962)
- znf423 (zinc finger protein 423)
- znf653 (zinc finger protein 653)
- znf692 (zinc finger protein 692)

Genes annotated directly: located in, ISS; IEA (10):
- cops9 (COP9 signalosome subunit 9)
- cpsf6 (cleavage and polyadenylation specific factor 6)
- jmjd6 (jumonji domain containing 6, arginine demethylase and lysine hydroxylase)
- mrnip (MRN complex interacting protein)
- msl1a (MSL complex subunit 1a)
- pes1 (pescadillo ribosomal biogenesis factor 1)
- rnf169 (ring finger protein 169)
- srrt (serrate RNA effector molecule homolog (Arabidopsis))
- trip12 (thyroid hormone receptor interactor 12)
- wdr12 (WD repeat domain 12)

Genes annotated directly: is active in, IBA | located in, IEA (9):
e4f1, hnrnph1l, mier1b, mier2, mier3a, mier3b, npm1a, npm1b, shq1

Shown not to apply (1):
- myod1 (myogenic differentiation 1): located in, IDA PMID:16225396

Further genes annotated to more specific terms (227):
abitram, aebp2, aff3, aff4, alkbh5, anp32e, apex1, arih1, arl6ip4, ascc3, ash2l, atoh8, babam1, bod1l1, casc3, casp8ap2, ccnh, ccnk, ccnt1, ccnt2a, cdc45, cdc5l, cdc73, cdk12, cdk13,
cdk9, cfdp1, chd3, chd4a, chd4b, chd8, chfr, chtopa, coil, crnkl1, cwc22, ddx46, dhx36, dkc1, dpy30, eed, eif4a3, eif4e1b, eif4ea, ell2, eloal, elob, elp4, ep400, ercc3,
ezh1, ezh2, fam76b, fto, gatad2ab, gatad2b, gcna, gemin2, gins4, gtf2e1, gtf2f2a, gtf2h3, gtf2h5, hcfc1b, hcfc2, hdac1, hdac11, hdac3, hdac4, hdac5, hdac7b, hdac8, hmbox1a, hmbox1b, hnrnpub,
ice2, inppl1a, inppl1b, jarid2b, kdm3b, kdm6a, kdm6al, kdm6ba, kdm6bb, kmt2a, kmt2bb, kmt2ca, kmt2cb, kmt2d, kmt2e, leo1, lrch4, lsg1, magoh, mapk7, max, mbd1a, mettl3, mllt1a, mllt1b,
mllt3, mms22l, msantd1, mtor, n4bp1, nbn, ncor2, nudt21, orc3, paf1, pagr1, patl1, phf12b, phf21aa, pias1a, pias1b, pnn, pola1, pola2, poldip3, polr2b, polr2d, polr2ea, polr2g, polr2i,
polr2m, ppargc1a, ppp1r8a, prpf18, prpf31, psme4a, psme4b, pspc1, ptena, ptenb, rbbp4, rbbp5, rbbp7, rbm4.1, rbm8a, rchy1, rcor2, rcor3, rfwd3, rmi1, rmi2, rnf111, rnf2, rnf34b, rpa1,
ruvbl1, ruvbl2, sap130a, sap130b, sap30l, sarnp, setd1a, setd1ba, setd1bb, setd5, sf3a1, sf3b1, sfpq, si:ch211-260e23.9, si:ch73-61d6.3, si:dkey-17o15.2, siral1, skic8, slu7, smndc1, smu1a, smu1b, spop, srcap, srp54,
srsf1a, srsf1b, srsf3b, srsf9, ssrp1a, sumo1, sumo3a, sumo3b, supt4h1, supt5h, supt6h, suz12a, suz12b, taf1, taf2, taf3, taf4, taf4b, taf4l, taf6l, taf8, taf9, tbp, tdp2a, tdp2b,
tenm2a, tenm2b, tgs1, thoc5, thoc6, thoc7, toe1, tonsl, tp53inp2a, tp53inp2b, tut1, twnk, u2af2a, uimc1, usp7, uspl1, vps72a, vps72b, vrk1, wdr5, wdr82, wrap53, ylpm1, zc3h14, zgc:103482,
znf703, znf830

Identifier: GO:0005654
Parent terms: is a cellular anatomical structure; part of nuclear lumen
Child terms with annotated genes: histone deacetylase complex (43); nuclear pre-replicative complex (2); transcription elongation factor complex (26); nuclear body (139); DNA replication preinitiation complex (3); histone methyltransferase complex (39); nuclear DNA-directed RNA polymerase complex (31)
